Organism: Candida albicans SC5314
Source: Gene Ontology annotations
Aspect: cellular component
Evidence codes: IEA electronic annotation; IGI genetic interaction

Genes annotated directly (1):
- CDC4: part of, IGI with SGD:S000001885 PMID:15814839

Genes annotated directly: part of, IEA (4):
CDC53, HRT1, SKP1, UBC4

GO term: nuclear SCF ubiquitin ligase complex
A ubiquitin ligase complex, located in the nucleus, in which a cullin from the Cul1 subfamily and a RING domain protein form the catalytic core; substrate specificity is conferred by a Skp1 adaptor and an F-box protein. SCF complexes are involved in targeting proteins for degradation by the proteasome. The best characterized complexes are those from yeast and mammals (with core subunits named Cdc53/Cul1, Rbx1/Hrt1/Roc1).
Identifier: GO:0043224
Synonyms: nuclear cullin complex; nuclear SCF complex; nuclear Skp1/Cul1/F-box protein complex
Parent terms: is a nuclear ubiquitin ligase complex; is a SCF ubiquitin ligase complex
